ZFP3 (ZFP3 zinc finger protein)
Homo sapiens, ChEA3 tissue library, lung

Content: genes co-expressed with the factor in samples of this tissue

Co-expressed genes (300):
ZMAT1, DDX17, RFX3, KAT6B, DMTF1, IGSF10, DDX6, N4BP2L2, CYP4V2, PRDM2, ZNF33A, CTSO, TNRC6C, KCTD12, VPS36, MARF1, CNTRL, ERAP1, AFF1, ANAPC4, PCMTD2, RBL2, CFAP44, SLC15A2, ZNF662,
CFAP91, BTN3A3, BICRAL, RBM5, PRKAR1A, CCDC186, RNPC3, RBM26, NKTR, RBM6, EIF4EBP2, UTRN, ADH1B, ATP8A1, RALGPS1, ZNF204P, ARMCX4, ZEB2, C2CD5, ZNF83, SETBP1, SMARCA2, TRANK1, CELF2, SNX1,
NEBL, DOP1A, SAMHD1, UBL3, NPNT, ADGRF5, CCDC39, TMT1A, ZNF736, ZNF33B, UBR2, SACM1L, CARD8, PGGT1B, SELENOP, ZBTB40, GIMAP6, SLFN5, ARGLU1, ABCA8, PZP, TRIM22, CCP110, CIRBP, LIFR,
COL6A6, ARHGEF6, ATXN7, HEATR5B, TNS1, GIMAP8, LNPEP, WDR19, CGNL1, FMO2, FAM13C, AQP4, WSB1, ATOSA, KANSL1L, EFCAB14, SCN7A, AFDN, CCDC191, EVL, XAF1, KLF12, LMO7, SMAD4, RNF180,
PREX2, CLIC5, SORBS1, CALCOCO1, C1QTNF7, ABCA5, ZNF75D, NR3C2, STARD9, DYRK1A, SPARCL1, LY75, CALM1, RABL2A, GAB1, DNALI1, ERG, PARP9, ATF7, POGZ, SYT15, BTN3A1, OGA, COL6A5, BMP5,
ITSN2, PDZD2, SYNE3, GNAQ, SAMD9L, UBN2, SPAG17, WNK1, NHLRC3, ITM2B, ITGA8, CYYR1, AKAP11, FAM184A, ABCA10, NAIP, MT-ND5, ZNF24, CFLAR, ZNF224, PGR, CCDC146, DIPK2B, LPAR6, ST6GAL1,
SPATA6, NDNF, KDR, SYNE1, ZRANB2, SFTA3, GPRASP1, FMNL3, GUCY1A2, CASD1, GTF2IRD2B, MT-ND6, CCDC88C, ECM2, TACC1, ANOS1, SPATA13, HNRNPDL, RC3H1, ABI3BP, DOCK9, STIM2, LDLRAD4, SAXO2, SRSF11,
RGS5, FRY, MEF2A, NEK7, SENP7, RCOR3, KIAA0408, CBX7, ZNF608, DTHD1, PTPRB, FBXL3, GPD1L, MACF1, LUC7L3, APOL6, GRIA1, RAB11FIP1, CYBRD1, KLHL3, CFAP43, SPG11, PUM2, IGIP, ECHDC2,
PRDM6, NKD1, SPEF2, GGA2, RALGAPA2, CD302, UBXN10, SECISBP2L, LIMD1, EMP2, CEPT1, SLC25A27, CD34, NAPEPLD, IFT172, SH3D19, SORBS2, PPP1R12B, SLIT2, DOCK8, HLF, TSPOAP1, SHROOM4, GOLGA8A, A2M,
NHLRC2, MPHOSPH8, SERTM1, GRK3, ZKSCAN8, AXIN2, TCF4, MUC15, RTKN2, MARCHF6, ERICH3, KIDINS220, ZDHHC11B, CMKLR1, GBP4, TBX4, ZDHHC17, SLC34A2, ZC3H13, ARHGAP31, ACSS1, TXNIP, TTLL3, ATF7IP, MLLT6,
PARP14, CD93, RERE, FHL5, PLXDC2, COL21A1, NEIL1, RSRP1, SPON1, ROBO2, EPB41L5, PHC3, RBM25, DOCK4, NPIPB5, PPP1R13B, HIPK1, MECOM, ZBTB44, NCKAP1L, GIMAP1, CFAP221, SHE, SCAF11, GOLGA6L9,
SON, INSR, MYH11, CIITA, SNX30, ADGB, RP11-693N9.2, NIPAL2, HYDIN, RGL1, FBXL5, FZD4, ANK3, AKAP9, CERKL, C1orf116, ZNF704, NPIPB4, CREB1, LZTFL1, GOLGA2P5, ARHGEF7, GIMAP5, NUMA1, CDHR3
